Gene set: Negative Regulation of T Cell Activation (GO:0050868)
Species: Homo sapiens
Database: Enrichr library GO Biological Process 2026
Set type: genes annotated to a Gene Ontology biological process
Resource: http://www.geneontology.org/

Genes (57):
ARG1 BTLA CBL CBLB CD274 CD80 CD86 CEBPB CR1 CTLA4 CTSG DLG5 DUSP3 FGL1 FOXP3 FYN GLMN GPNMB HAVCR2 HLA-DRB1 HLA-E HLA-G IFNA2 IFNB1 IFNL1
IL10 IL4I1 ILDR2 JAK3 LAG3 LAPTM5 LAX1 LGALS3 LILRB1 LILRB2 LILRB4 PAG1 PDCD1 PDCD1LG2 PLA2G2A PLA2G2D PLA2G2F PLA2G5 PTPN11 PTPN22 RIPOR2 SDC4 SFTPD SPN TIGIT
TIPE2 TNFRSF14 TNFRSF21 UFL1 VSIG4 VSIR VTCN1
